TT THYROID
Homo sapiens, Enrichr library Cancer Cell Line Encyclopedia

Set type: genes highly expressed in a cancer cell line relative to other lines
Resource: https://portals.broadinstitute.org/ccle/home

Genes (549):
CACNA1C, B3GNT8, SYT14, MVB12B, ADAMTSL2, TXLNB, SCNN1G, TLL2, SCN3A, XPR1, LOC100652860, VWDE, PCDHB11, PCSK2, RAB3C, GABBR1, SLITRK4, SNTG2, SYCE3, GFRA4, GLDN, SCAMP3, RIC3, ADAMTS13, MARCHF1,
CTTNBP2, ADGRV1, MCF2, BRDT, CFHR2, TPTE, HSD11B1L, LRRN2, IGSF8, BMP5, B3GAT1, FMOD, PNMA8B, SYT7, BCL9, KCNH2, SCN3B, ABCC8, PLXNA4, GRIA3, ATP6V0B, PCDHB7, ARFGEF3, C1GALT1C1, ADCY5,
ST6GAL2, LOC285878, CACNA2D1, SCAMP5, SAMD5, CACNA2D2, PLCD4, COL9A1, NRSN1, ATP1A3, TFAP2D, MTSS1, HS3ST2, PCDHAC2, TTC13, KIDINS220, LOC389332, FMO5, CRTAC1, SORCS2, VSTM4, PCDHB13, SNAP91, CCKBR, CXXC4,
DDC, RGS7, HCN3, ZNF831, GHRL, SPATA22, FBXW7, CEACAM5, GALNT8, LUZP2, GPR85, OBSL1, CDH12, LOC100128239, KLHL41, GGT7, MAGEA8, PCDH20, SYNPR, TMEM145, COL2A1, MUC15, BCAM, INSC, ZSCAN12P1,
HGFAC, JAKMIP1, CLSTN2, DCX, CSMD3, LRRTM4, SEZ6L2, LRP2, TMEM132A, ACTN2, PCDHB10, ST8SIA3, LDHAL6A, SLC8A3, GABRG2, PIPOX, NFASC, GPRASP1, NRXN1, SHC2, UBQLNL, CHST8, SGIP1, NUDT9, RIMKLA,
GRM8, BARX1, TMEM169, MRAP2, KCND2, TRIM67, UNC13A, PTPRO, KCNJ3, NAALADL1, CLSTN3, SEMA6D, SLC4A11, DLGAP2, C14orf132, LOC100506433, CARNS1, PAXBP1-AS1, SYT5, AOC1, SH3RF3, ZNF233, EDN3, CPT1C, ACSL6,
PCDHB3, ASB5, SNPH, DNALI1, ADGRB3, MAGEC2, SYNGR4, NTRK3, UBE2QL1, PAX9, TEX47, GABRR1, SEMA3E, LOC100507043, SNED1, INTS3, HHIPL2, TAS2R10, MIR29C, KCNQ3, NRXN3, LHFPL1, FAM227B, PRRT2, TMEM176B,
INSM1, NPFFR2, APLP1, SYT4, ATP6V0A1, GRIK5, C14orf39, LGI2, FAM20A, OXGR1, ITFG1, OS9, STK32B, SPTB, CPLX2, THSD7A, FMR1NB, ODAD3, BAIAP3, STIM2, SHISA6, NAP1L2, DAPK2, ASTN1, LOC100506409,
TM7SF2, SCGN, TAFA2, DAGLA, PLA2G6, PCSK1N, KCNB2, ESYT1, PCDHA9, DACT2, RGS11, KCNIP1, PENK, PABPC1L2B, MARCHF11, ADARB2, MIA3, MAGEC3, C7orf57, C1QTNF3, GALNT18, CCSER1, TMEM63C, PTPRN, SYT17,
NAT16, CRHR2, TPH2, NELL1, HOXC5, STPG2, AMT, HHATL, MATCAP1, RGL3, GABRB3, SLCO2A1, TRAPPC9, GPR19, PAX7, FAM182B, SPMAP2, LOC284576, CALCA, ALG8, IGSF21, MFAP3, RAI2, XCL1, DIRAS2,
PRLHR, TSPAN11, MPP2, CDH10, VTN, KCNA6, NCSTN, FAM163A, PCDHA10, TAGLN3, NECAP1, CALHM1, TMEM198, CHGB, SUSD4, CEACAM7, KCNT2, BEAN1, RBM20, CALY, APOD, TCERG1L, PLA2G3, BRINP3, LGR5,
LOC729173, MAPK8IP2, CALCB, C1QTNF2, SLC4A3, C10orf71, BRINP1, CALN1, BAALC-AS2, LOC100506827, CYP3A5, ABCB1, PLXNA2, UNC79, CXCL13, AMER3, KDR, PRMT8, TENM4, TMEM207, SCG2, CA10, PCDHB15, RTN3, CNTN1,
SEC11C, PIGC, NAPB, OR51E1, MMP16, HOXB5, CYP17A1, GALNT13, ADCYAP1, CYP4X1, ADGRG2, DCSTAMP, LOC145837, NPW, KLK11, PCDHAC1, MINDY1, CNTN4, CACNA1D, GRIA2, SMOC2, PGAM2, ADAD1, LONRF2, ASB16,
SERPINI1, TLE2, UNC80, MZF1, KCNK9, SLIT3, SST, POPDC1-AS1, CDH18, SLC8A2, PAK3, GRIA1, SERTM1, MIR7-3HG, ATP6AP1, ASCL1, KCNK3, PLD3, FAM133A, GRAMD2A, CES3, TMEM181, WNK3, TRDN, DOK6,
C16orf89, CYP2C8, KIAA0319L, TEX41, C2CD4C, CACNA1E, GNAO1, PART1, CNR1, RASD1, DIO1, SLCO6A1, KCTD21, LOC283731, LHFPL5, OLFM3, THSD7B, RIMS1, NEFM, RAPGEF4, HPGD, LOC404266, RYR2, CHRM3, HS3ST6,
SPOCK3, AK9, FBLN7, L3MBTL4, USP35, RIMS2, PCDH8, NRCAM, LOC100144604, CNNM1, MYT1L, ABCB4, MAN1C1, SLIT1, TFF3, SCN9A, ZIM2, LOC100506107, IAPP, KIF1A, GP2, SSX1, SCG3, RET, SVOP,
LOC100130331, B3GALT2, PIGM, LRRC10B, PCDH9, THBS3, EPOR, SCN7A, NTF3, CADPS2, IGSF1, LOC146336, ARMCX4, DISP1, GABRG3, PRRG3, SLC39A9, GAL3ST3, DPP6, CLCN4, SCNN1B, MYT1, SLC35F3, TSHZ2, GNPTG,
CGA, PPP1R1A, ALPK3, PGAP6, KCNK17, PCSK1, KLRC3, SCN2A, CCN6, HOXB8, SCIN, ENAM, A2M, FKBP2, CATSPERG, DLL3, RDH12, NKX2-1, LOC100505498, FBLL1, LOC100507278, TRPC5, HMGCLL1, C6orf89, ISLR2,
MSH4, CAMK2B, RNF183, KCNH5, PCP4L1, RPS6KA3, KCNMB2, ENO3, SCG5, RUNDC3A, PPP2R5B, RXFP1, ACRBP, GUCY1B2, NKAPL, SEZ6L, TRIM68, GPAA1, CIDEA, TMEM179B, TMEM59L, SULF1, ST18, CACNA1H, TMEM176A,
PON3, PALM2AKAP2, FSTL5, AP3B2, NSG2, KLHDC8A, TMX4, PCDHB18P, SEZ6, GRIN2A, GAP43, GPR162, KIRREL2, CASR, RNF17, CTNND2, CABP7, LOC339535, SSX5, CA11, TPPP, CRYBA2, TM7SF3, SYT2, PEG3,
DISP2, PEG3-AS1, CACNG2, CEACAM4, ZNF467, XKR4, NKAIN2, ABLIM2, SFTA3, MAP3K12, CHGA, OTOS, MAGEL2, CDH7, SSX3, PTPRN2, CBLN2, NMNAT2, VGF, SYN1, APOF, SLCO1A2, CELF6, CAPN13, MMP26,
RGS12, FUT9, KCNJ11, EPHA7, KCNF1, TTR, SYP, SIX2, SFTPB, NCALD, CD14, NCAM2, ADAM21, HHAT, LOC100130522, GRP, LINC01963, MAGEC1, HCN1, CDK5R2, NLRP14, LOC100507351, LOC400548, LINC02381
